congenital diaphragmatic hernia
Caenorhabditis elegans, Alliance of Genome Resources disease annotations

A diaphragm disease characterized by the lack of development of all or part of the diaphragm, which results in an abnormal opening that allows the stomach and intestines to move into the chest cavity and crowd the heart and lungs.

Identifier: DOID:3827
Synonyms: agenesis of hemidiaphragm; Bochdalek hernias; CDH; congenital diaphragmatic defect; congenital diaphragmatic defects; congenital diaphragmatic hernias
Parent terms: is a physical disorder; is a Congenital Abnormalities; is a Diaphragmatic Hernia
Child terms with annotated genes: Donnai-Barrow syndrome (1)
Evidence codes: IEA electronic annotation

Associated genes (31):
- sod-1 (Superoxide dismutase): marker via orthology, IEA based on Sod1 (Rno)
- cua-1 (P-type Cu(+) transporter): marker via orthology, IEA based on Atp7a (Rno)
- alh-1 (Aldehyde dehydrogenase domain-containing protein;aldehyde dehydrogenase (NAD(+))): implicated via orthology, IEA based on ALDH1A2 (Hsa)
- mec-4 (Degenerin mec-4): marker via orthology, IEA based on Scnn1a (Rno), Scnn1b (Rno)
- elt-1 (GATA-type domain-containing protein;Transcription factor elt-1): marker via orthology, IEA based on Gata6 (Rno) | implicated via orthology, IEA based on Gata4 (Mmu)
- asic-2 (Degenerin-like protein asic-2): marker via orthology, IEA based on Scnn1a (Rno), Scnn1b (Rno)
- dbl-1 (Protein dbl-1): marker via orthology, IEA based on Bmp4 (Rno)
- plst-1 (Calponin-homology (CH) domain-containing protein): implicated via orthology, IEA based on PLS3 (Hsa), Pls3 (Mmu)
- sod-5 (Superoxide dismutase): marker via orthology, IEA based on Sod1 (Rno)
- myrf-1 (Myelin regulatory factor homolog 1, N-terminal): implicated via orthology, IEA based on MYRF (Hsa)
- unc-105 (Degenerin-like protein unc-105): marker via orthology, IEA based on Scnn1a (Rno), Scnn1b (Rno)
- mod-5 (Transporter): marker via orthology, IEA based on Slc6a4 (Rno)
- myrf-2 (Myelin regulatory factor homolog 2, N-terminal): implicated via orthology, IEA based on MYRF (Hsa)
- ser-1 (G-protein coupled receptors family 1 profile domain-containing protein): marker via orthology, IEA based on Htr2a (Rno)
- sox-4 (Sex-determining region Y protein): implicated via orthology, IEA based on Sox7 (Mmu)
- unc-55 (Nuclear hormone receptor unc-55): implicated via orthology, IEA based on Nr2f2 (Mmu)
- cbp-1 (Protein cbp-1): marker via orthology, IEA based on Ep300 (Rno)
- deg-1 (Degenerin deg-1): marker via orthology, IEA based on Scnn1a (Rno), Scnn1b (Rno)
- acn-1 (Inactive angiotensin-converting enzyme-related protein): marker via orthology, IEA based on Ace (Rno)
- hst-1 (Heparan sulfate N-sulfotransferase 1): implicated via orthology, IEA based on Ndst1 (Mmu)
- unc-8 (Degenerin unc-8): marker via orthology, IEA based on Scnn1a (Rno), Scnn1b (Rno)
- alh-2 (Aldehyde dehydrogenase domain-containing protein): implicated via orthology, IEA based on ALDH1A2 (Hsa)
- sod-3 (Superoxide dismutase): marker via orthology, IEA based on Sod2 (Rno)
- slt-1 (Slit homolog 1 protein): marker via orthology, IEA based on Slit2 (Rno), Slit3 (Rno) | implicated via orthology, IEA based on Slit3 (Mmu)
- sod-2 (Superoxide dismutase): marker via orthology, IEA based on Sod2 (Rno)
- sli-1 (E3 ubiquitin-protein ligase CBL): marker via orthology, IEA based on Cbl (Rno)
- del-4 (Amiloride-sensitive sodium channel): marker via orthology, IEA based on Scnn1a (Rno), Scnn1b (Rno)
- del-1 (Amiloride-sensitive sodium channel subunit alpha;Degenerin del-1): marker via orthology, IEA based on Scnn1a (Rno), Scnn1b (Rno)
- mec-10 (Degenerin mec-10): marker via orthology, IEA based on Scnn1a (Rno), Scnn1b (Rno)
- ver-1 (Protein ver-1): implicated via orthology, IEA based on Pdgfra (Mmu)
- asic-1 (Degenerin-like protein asic-1): marker via orthology, IEA based on Scnn1a (Rno), Scnn1b (Rno)

Further genes annotated to more specific terms (1):
- lrp-1 (Low-density lipoprotein receptor-related protein)
